# apoptotic process

Organism: Canis lupus familiaris
Source: Gene Ontology annotations
Aspect: biological process
Evidence codes: IBA biological aspect of ancestor; IEA electronic annotation; ISS sequence or structural similarity

A programmed cell death process which begins when a cell receives an internal (e.g. DNA damage) or external signal (e.g. an extracellular death ligand), and proceeds through a series of biochemical events (signaling pathway phase) which trigger an execution phase. The execution phase is the last step of an apoptotic process, and is typically characterized by rounding-up of the cell, retraction of pseudopodes, reduction of cellular volume (pyknosis), chromatin condensation, nuclear fragmentation (karyorrhexis), plasma membrane blebbing and fragmentation of the cell into apoptotic bodies. When the execution phase is completed, the cell has died.

Genes annotated directly (4):
- TRAF7 (TNF receptor associated factor 7): involved in, IBA
- CYFIP2 (cytoplasmic FMR1 interacting protein 2): involved in, IBA
- MDM2 (MDM2 proto-oncogene): involved in, ISS; IEA
- PRKCD (protein kinase C delta): involved in, IEA; ISS

Genes annotated directly: involved in, IEA (73):
BCL2L1, BABAM2, A0A8I3MAL8, PLSCR1, TNFRSF9, BCL2L13, PDCD6, ERN2, TFPT, MCM2, RELT, BAD, KREMEN1, BIK, EMP1, ATF2, STK4, DIABLO, TBX2, BAG6, APAF1, BNIP2, CASP8, TP53, FAS,
FOXO1, DEDD, MYD88, TP63, OGT, MARCKS, NKX3-1, DAP3, DFFB, BMF, TGFBR2, DDIT3, MELK, PAWR, PAK5, XAF1, PIDD1, FADD, PPP1R13B, BCL10, PARP1, SAV1, CUL3, C19orf12, BCL2L14,
CTSH, TNFSF12, PBLD, BOK, IL1A, A0A8I3P0X2, FASTKD2, FASLG, RIPK1, PMP22, DDIT4, EP300, TP73, PRICKLE1, STK3, DEDD2, CUL1, IRF1, NOTCH2, DAPK3, BCL2, PMAIP1, GRAMD4

Genes annotated directly: involved in, IBA; IEA (11):
BNIPL CASP7 CASP9 PRUNE2 PLSCR3 TCHP PDCD2L ATCAY CASP6 CASP3 AIFM1

Genes annotated directly: involved in, IEA; IBA (5):
DFFA, CIDEB, CIDEC, LOC102156509, CIDEA

Further genes annotated to more specific terms (188):
NPR2, STK25, BID, DNASE1L3, IER3, PDK2, XKR7, DAB2IP, ATF4, CRADD, ACAA2, A0A8I3MHY8, G0S2, GLI3, VPS35, STK11, PPP2R1B, NME1, DICER1, TM2D1, NLRP1, NAIF1, SELENOK, A0A8I3PVH6, LMBR1L,
IKBKE, ERBB3, HIPK1, TNFRSF21, CECR2, ATG3, DAPL1, SLIT3, PLEKHO2, DELE1, PDE3A, CD27, GGCT, PDCD10, IFI27L2, AEN, MYBBP1A, CCAR2, MCL1, TGFB1, EPHA2, ENDOG, BNIP1, GSK3A, TNFRSF1B,
DDX47, LOC119868890, HIC1, ERN1, CARD9, TMEM238L, A0A8I3QT53, BBC3, IL12A, BLCAP, SMAD4, IL18, CASP8AP2, TRIB3, FHIT, FIS1, A0A8I3P0M8, GSK3B, BCL2A1, IKBKG, DIDO1, CDK5RAP3, HIP1, FNIP2, A0A8I3RXZ7,
FAM162A, XKR4, TOPORS, BNIP3, BAG3, IFNG, CDIP1, LOC100688321, BCL2L11, COA8, HIP1R, CDK5, BNIP3L, EXOG, PRKDC, VPS54, LMTK1, TP53BP2, TNF, PDPK1, DNASE2, CTF1, TMEM117, RRP8, GAPDH,
TRADD, BAX, P2RX4, PTPMT1, ITGAV, PHLDA3, A0A8I3P6Z7, PYCARD, IL6, ZDHHC3, STPG1, POU4F1, BLOC1S2, ANXA6, BCL2L2, ZPR1, ACVR1B, FAP, ATN1, LOC102153893, A0A8I3MH97, XKR8, DDX5, PDK1, CDKN1A,
A0A8I3P1P7, RNF41, PML, BAK1, HIPK2, DMPK, CEBPB, NGF, SIX3, LOC486082, RYR2, GABARAP, CAPN10, CARD8, A0A8I3MTT2, DAPK2, CAV1, TGFB2, DAP, UACA, SGPL1, LONRF2, DAXX, ERO1A, CRIP1,
TOP2A, EDNRA, INHBA, CD70, BMPR2, SIVA1, DNM1L, HSPD1, DYRK2, TRPC5, SIK1, NFKBIZ, ATM, IFI6, QRICH1, SLC1A1, HTRA2, MAP3K5, CLU, RNF186, JMY, NGFR, NAE1, TMEM109, NR3C1,
TSC2, DNASE2B, AIFM2, ZNF622, CHEK2, HSF4, MLLT11, ERBB4, DAPK1, DNAJC10, E2F1, LGALS12, SYK

Identifier: GO:0006915
Synonyms: apoptotic cell death; apoptotic programmed cell death; programmed cell death by apoptosis
Parent terms: is a programmed cell death
Child terms with annotated genes: inflammatory cell apoptotic process (2); apoptotic mitochondrial changes (40); muscle cell apoptotic process (3); myeloid cell apoptotic process (2); glial cell apoptotic process (3); anoikis (5); neuron apoptotic process (22); leukocyte apoptotic process (9); endothelial cell apoptotic process (2); mesenchymal cell apoptotic process (1); apoptotic signaling pathway (154); execution phase of apoptosis (29); apoptotic process in response to mitochondrial fragmentation (1); melanocyte apoptotic process (1); apoptotic process involved in development (8); epithelial cell apoptotic process (6)
